ERGOLOID MESYLATES, USP
Homo sapiens, DGIdb

Targets (13):
- ADRA1A (adrenoceptor alpha 1A): inhibitor; ChEMBL, TEND, TdgClinicalTrial
- ADRA1B (adrenoceptor alpha 1B): inhibitor; ChEMBL
- ADRA1D (adrenoceptor alpha 1D): inhibitor; ChEMBL
- ADRA2A (adrenoceptor alpha 2A): inhibitor; ChEMBL, TEND, TdgClinicalTrial
- ADRA2B (adrenoceptor alpha 2B): inhibitor; ChEMBL
- ADRA2C (adrenoceptor alpha 2C): inhibitor; ChEMBL
- DRD1 (dopamine receptor D1): agonist; ChEMBL
- DRD2 (dopamine receptor D2): agonist; ChEMBL
- DRD3 (dopamine receptor D3): agonist; ChEMBL
- DRD4 (dopamine receptor D4): agonist; ChEMBL
- DRD5 (dopamine receptor D5): agonist; ChEMBL
- HTR1A (5-hydroxytryptamine receptor 1A): agonist; ChEMBL
- HTR1B (5-hydroxytryptamine receptor 1B): agonist; ChEMBL
